GO term: ornithine metabolic process
Species: Rattus norvegicus
Database: Gene Ontology annotations
Description: The chemical reactions and pathways involving ornithine, an amino acid only rarely found in proteins, but which is important in living organisms as an intermediate in the reactions of the urea cycle and in arginine biosynthesis.
Identifier: GO:0006591
Synonyms: ornithine metabolism
Parent terms: is a non-proteinogenic amino acid metabolic process
Child terms with annotated genes: L-ornithine biosynthetic process (1); L-ornithine catabolic process (1)
Aspect: biological process
Evidence codes: IEA electronic annotation; ISO sequence orthology

Genes annotated directly (2):
- Azin2 (antizyme inhibitor 2): acts upstream of or within, ISO
- Slc25a2 (solute carrier family 25 member 2): involved in, IEA; ISO

Further genes annotated to more specific terms (2):
Otc, Aldh18a1
